Organism: Homo sapiens
Source: Enrichr library Enrichr Users Contributed Lists 2020
Set type: gene lists contributed by users
Resource: https://maayanlab.cloud/Enrichr

Genes (523):
AADAC, ABCA12, ABCD3, ABCG2, ABHD14B, ABHD15, ABHD16A, ABI1, ABTB2, ACAD10, ACADM, ACAT2, ACSF2, ACSM5, ACTB, ACTL6A, ACTR3, ADAM32, ADAMTS6, ADH5, AEN, AHDC1, AKAP9, AKT2, ALAS1,
ALB, ALDH16A1, ANKRD13C, ANLN, AP4E1, APEH, APOC2, AQP9, AQR, ARFGEF1, ARHGEF12, ARL5A, ARRDC3, ASCC3, ASIC5, ATF1, ATG7, ATP6V1E1, ATXN2L, AVL9, B3GALT1, B9D2, BCLAF1, BPGM, BRD8,
BTBD9, CABP1, CACNA1D, CAPRIN2, CAPZA2, CCDC137, CCDC73, CCNL1, CD300E, CD6, CDC25B, CDC73, CDCA8, CDK1, CDK13, CDR2L, CENPK, CENPX, CEP170, CEP85L, CETN2, CFHR1, CFHR2, CHD1, CHD6,
CHD9, CHP1, CHUK, CIZ1, CLINT1, CLSPN, CNN3, CNOT6L, COBL, COL3A1, COX18, CP, CPAP, CPS1, CPSF6, CR1, CR1L, CRADD, CRCP, CRISP1, CSGALNACT2, CSN2, CSNK1G2, CSRP1, CSRP3,
CTH, CTNND1, CTSL, CTSV, CUL3, CWC22, CYCS, CYP2E1, CYTIP, DBP, DBR1, DCAF6, DCUN1D1, DDAH1, DDRGK1, DDX17, DDX19A, DDX50, DLG4, DMRT3, DMXL1, DMXL2, DNAJB14, DNAJC14, DNAL4,
DOCK7, DOHH, DOT1L, DSTN, DUSP13B, DYSF, EEF2, EFNA1, EHBP1, EHHADH, EIF2A, EIF2B3, EIF2B5, EIF4G2, EIF5, ELAVL1, ELF2, ELP5, EMSY, ENKD1, EPB41L5, ERBIN, ERCC6L2, ERG28, ESF1,
ETFA, ETFDH, EVI5, EYA4, FAAH, FANCL, FARS2, FGF14, FGFR2, FIS1, FKBP1B, FKBP5, FKBP8, FNBP1L, FRMD7, FURIN, FXN, FXR2, GABPB1, GALC, GC, GFER, GIT2, GLO1, GMEB2,
GNA11, GNL3, GOT2, GPC1, GPR141, GRB14, GRIK2, GSTA1, GSTA2, GSTA3, GSTA5, GTF2IRD1, HCN3, HCST, HECTD1, HERC4, HFE, HIBADH, HNF4A, HNRNPU, HOOK1, HOXB7, HUWE1, ID3, IFI27,
IFI27L1, IFI27L2, IFRD1, IFT70A, IFT70B, IFT74, IGSF23, IL12RB1, IL1R1, IL1R2, INSC, ITFG2, ITIH3, ITM2B, ITPR2, ITSN2, JAM2, JMJD1C, KANSL1, KANSL1L, KAT5, KATNA1, KCNN1, KCNT2, KIF20B,
KIF23, KLF15, KLHL26, KLHL8, KLRC4-KLRK1, KLRK1, KRIT1, LARP4B, LCMT1, LEKR1, LIPG, LMX1A, LNPK, LRCH3, LRRC26, LRRC39, LRRC8D, LRRN1, LSR, LUC7L3, LYRM4, MAD1L1, MAGED2, MAGI3, MALAT1,
MANEA, MAPK8IP3, MARK3, MARVELD1, MAT1A, MBNL1, MDN1, ME2, MED11, MED13, MED16, MEF2A, MEIOB, MFSD6, MID1, MINDY3, MIR670HG, MLLT6, MON1B, MORF4L2, MPC2, MPHOSPH8, MPRIP, MPZL2, MRPL1,
MRPL46, MRPS10, MSRA, MTDH, MTF2, MTMR3, MTTP, NAA15, NAA30, NADSYN1, NALCN, NAT10, NBR1, NCK1, NDFIP1, NDOR1, NDUFB11, NEURL3, NEXN, NF1, NFIA, NFKBIA, NFKBID, NFYC, NIN,
NIPA1, NKG7, NKTR, NMD3, NOP56, NOTCH2, NPEPPS, NPLOC4, NSUN2, NUDT14, OCIAD2, ONECUT2, OSBPL1A, OSBPL9, OSER1, OTUD7B, PAFAH2, PAQR7, PAX8, PAXX, PDHB, PDIA6, PELI1, PFKM, PHF3,
PHKG1, PHRF1, PI4KA, PIANP, PIGN, PIP5K1C, PIPOX, PITPNM2, PLA2G15, PLA2G6, PLEKHA3, PLIN1, PLSCR1, PNKD, POLB, POLR2K, POM121, POM121B, POM121C, POU2F3, PPA1, PPARG, PPME1, PPP1R1B, PPP2R5C,
PPP3CB, PPP6R2, PRDM2, PRKACB, PRMT2, PRR14, PRUNE1, PSMD1, PSMD5, PTDSS1, PTPA, PTS, PUM2, RAB17, RABGAP1L, RAD54B, RAP1B, RAP1BL, RAPH1, RASA1, RASAL2, RASGRP2, RBM25, RBM26, RBM39,
RBM6, RBMS1, RCBTB2, RDM1, RECQL5, REEP3, RMDN2, RNF168, RNPEP, RP2, RP9, RPL30, RPL3L, RPL6, RPL9, RPP21, RPRD2, RRAGC, RSBN1L, RUFY2, RXRA, SAFB2, SAMD9L, SARAF, SCAMP2,
SCAMP4, SCFD2, SCLT1, SCYL2, SDR9C7, SEC11A, SELENBP1, SELENOP, SEMA3B, SEPHS1, SEPHS2, SERHL, SERHL2, SETD1A, SETD3, SETD5, SGSM1, SGSM2, SH3BGRL, SH3GLB2, SHC1, SIRT2, SLC12A9, SLC20A2, SLC22A14,
SLC25A16, SLC25A34, SLC25A42, SLC2A9, SLC30A6, SLC30A9, SLC39A14, SLC44A1, SLC4A2, SLC61A1, SLC6A12, SLC9A8, SLIT2, SLMAP, SLPI, SMARCAD1, SMIM10L1, SMIM8, SNHG20, SNX15, SORBS1, SPC25, SPOCK3, SPPL2A, SREBF1,
SREK1, SSU72, ST7L, STAU1, STK11IP, SUMO3, SYN2, SYNJ2, SYNPO, SYVN1, TAF1, TAF1L, TANK, TAPT1, TBC1D15, TBC1D31, TBCE, TBCEL, TCF12, TCHP, TCP1, TECRL, TERF1, TEX10, TFPI,
TFRC, TGFBRAP1, THAP11, THRAP3, TIE1, TIFA, TIPE2, TMCC1, TMEM161A, TMEM80, TMPO, TNKS2, TOGARAM2, TOR1AIP1, TPR, TRAF3IP2, TRAF7, TRAPPC4, TRIP12, TSEN2, UBC, UBE3A, UBXN6, UFSP2, USP12,
USP14, USP30, USP48, UTY, VCP, VIPR2, VPS13D, VPS37C, VRK2, VWA3B, WASL, WDR12, XBP1, YWHAG, ZFAND4, ZFP1, ZFP91, ZGRF1, ZMYM6, ZMYND8, ZNRF1, ZPR1, ZWILCH

Gene list: Chip Assay Binding Factor
